microRNA set: B4GALNT4
Species: Homo sapiens
Database: miEAA, miRTarBase mature

microRNAs (16):
hsa-miR-3184-5p hsa-miR-3937 hsa-miR-423-5p hsa-miR-4269 hsa-miR-4687-3p hsa-miR-4688 hsa-miR-486-3p hsa-miR-5189-5p hsa-miR-5582-5p hsa-miR-6715b-5p hsa-miR-6721-5p hsa-miR-6743-5p hsa-miR-6758-5p hsa-miR-6856-5p hsa-miR-6889-3p hsa-miR-7974
